# mmu-miR-3097-3p

Organism: Mus musculus
Source: Enrichr library miRTarBase 2017
Set type: experimentally supported targets of a microRNA
Resource: http://mirtarbase.mbc.nctu.edu.tw/

Genes (84):
Als2cl, Ankfy1, Aoc2, Appbp2, Bbip1, Bcas2, Bloc1s3, Bri3bp, Brip1, C1ORF189, C3ar1, C8ORF34, Ccdc127, Celf5, Cflar, Churc1, Clptm1, Comt, Cyp2e1, Dcaf10, Denr, Dph5, Endov, Exosc2, Foxf2,
Ghdc, Glod4, Golm2, Gucy2c, Hemk2, Ifnar1, Irak1, Irf9, Itpk1, Klhl7, Lcmt2, Lifr, Loxl2, Magt1, Mettl25b, Mlxip, Mpv17, Mrpl9, Mtfmt, Naip1, Nip7, Nkiras1, Nol9, Nphs1, Nup133,
Ociad2, Ogdh, Phkg1, Polr3k, Ppm1k, Prkacb, Prpf18, Prr11, Prr5l, Ptcra, Qpct, Rabggta, Rmi2, Sap18, Scaf11, Slc11a1, Slc17a5, Slc7a14, Sp110, Spc24, Stxbp2, Synrg, Tapbpl, Tbc1d24, Tcf4,
Tmem69, Ttc9c, Wars2, Wdr89, Zc3h12a, Zfp12, ZNF267, ZNF606, Zyg11b
